Set: CGTHW1
Species: Homo sapiens
Database: Harmonizome dataset CCLE Cell Line Gene Mutation Profiles
Set type: cell line
Association: gene-cell line associations by mutation of gene in cell line
Measurement: gene mutation by hybrid capture sequencing

Genes (92):
NRK, GUCY2C, F8, ADARB2, MAP3K1, RPS6KB2, COQ8A, CLTCL1, TSHR, NFIA, FNTA, HGF, IGF1R, RECQL4, PHF3, CDK11B, RAP1GDS1, BCR, FANCD2, DNAH8, DDR2, TRPM6, NPM1, TLR3, EPHB4,
NCOA3, XPO4, RUNX1T1, ADAM28, AAK1, MAP3K2, HNF1A, STK31, GRIA3, FGFR3, ADGRG4, PDE4DIP, TACC3, ERBB4, NFATC1, FZD1, BIRC5, AKAP6, TRPS1, CARS1, EPHA6, USP6, CXCR2, MYH11, MAF,
TP63, NR1H2, ADAM17, ILK, SULF2, PAX5, CYFIP1, CCR5, TP53, PRKG1, SEPTIN9, CACNB2, VEGFC, CHD9, TPO, VPS13B, LPP, HIPK1, MAP3K14, RASGRF1, NEK3, CEP43, SLC60A1, CDC5L, KLK7,
ETV1, DYRK1A, FLI1, WEE2, LRGUK, CHIC2, NCAM1, NSD2, AFF4, TRIM33, TAOK1, AURKC, ITPR2, MAML3, AKAP12, FN1, PRKDC
